Organism: Drosophila melanogaster
Source: Gene Ontology annotations
Aspect: biological process
Evidence codes: IC inferred by curator

Genes annotated directly (1):
- Fdh (Formaldehyde dehydrogenase): involved in, IC PMID:20932929

Further genes annotated to more specific terms (2):
CG1764, Rel

GO term: regulation of nitric oxide metabolic process
Any process that modulates the frequency, rate or extent of the chemical reactions and pathways involving nitric oxide, nitrogen monoxide (NO), a colorless gas only slightly soluble in water.
Identifier: GO:0080164
Parent terms: is a regulation of metabolic process
Regulates: regulates nitric oxide metabolic process
Child terms with annotated genes: regulation of nitric oxide biosynthetic process (2)
